# kidney angiomyolipoma

Organism: Mus musculus
Source: Alliance of Genome Resources disease annotations
Evidence codes: IEA electronic annotation

Associated genes (1):
- Mtor (mechanistic target of rapamycin kinase): implicated via orthology, IEA based on MTOR (Hsa)

Identifier: DOID:8411
Synonyms: angiomyolipoma of kidney; renal angiomyolipoma
Parent terms: is a kidney benign neoplasm; is a angiomyolipoma
